Organism: Homo sapiens
Source: Harmonizome dataset GO Biological Process Annotations 2025
Set type: biological process
Association: gene-biological process associations from curated gene annotations
Measurement: association by literature curation

Genes (51):
SIRPG FGF10 HLA-DRB5 IL12A HLA-DQA2 HLA-DOA IL12B CCL2 FCHO1 PRKDC YWHAG HLA-DRB4 SIRPB1 B2M CD47 KLHL22 SH3KBP1 CCR2 HLA-DPA1 CYRIB IL6 TYROBP TNFSF11 CCDC88B THY1
TLR9 HSPD1 XRCC6 IL23A PRKAA1 CLEC7A PRKCQ NOD2 SIRPA TNIP2 HLA-DRA HLA-DQA1 NR5A2 HLA-DMA HLA-DMB PYCARD HLA-DRB1 HLA-DQB2 NCKAP1L LCK HLA-DOB FBXO38 HLA-E TNFSF4 ZNF335
HLA-DRB3

Set: positive regulation of lymphocyte activation
Any process that activates or increases the frequency, rate or extent of lymphocyte activation. (Gene Ontology, GO_0051251)
Link: http://amigo.geneontology.org/amigo/term/GO:0051251
